Compounds and their targets, Probes & Drugs
Organism: Homo sapiens

PD185310: OPRL1 (cellular pActivity 9.68)
PD185270: OPRL1 (cellular pActivity 9.78)
NOP-1A: OPRL1 (cellular pActivity 9.79)
PD185274: OPRL1 (cellular pActivity 9.98)
BTRX-246040: OPRL1 (modulator, antagonist; biochemical pActivity 10.0; drug target)
SUNOBINOP: OPRL1 (partial agonist; biochemical pActivity 8.44)
AT-121: OPRL1 (partial agonist; biochemical pActivity 8.44); OPRM1 (partial agonist; biochemical pActivity 7.78)
Adrenorphin: OPRM1
PD133047: OPRM1
PD133089: OPRM1
PD133094: OPRM1
PD133096: OPRM1
PD133097: OPRM1
PD133098: OPRM1
PD133100: OPRM1
PD133114: OPRM1
PD133116: OPRM1
PD133135: OPRM1
PD150398: OPRM1
PD150400: OPRM1
PD150402: OPRM1
PD150405: OPRM1
PD150407: OPRM1
PD150409: OPRM1
PD150413: OPRM1
O-Desmethyltramadol: OPRM1
PD150416: OPRM1
PD150424: OPRM1
PD150426: OPRM1
PD150428: OPRM1
PD150430: OPRM1
ETHYLMORPHINE: OPRM1 (agonist)
TREFENTANIL: OPRM1 (agonist)
U-47700: OPRM1 (agonist)
DIMETHYLTHIAMBUTENE: OPRM1 (agonist); OPRD1 (agonist)
GSK-1521498: OPRM1 (agonist, antagonist; biochemical pActivity 9.38; drug target)
DIHYDROCODEINE: OPRM1 (agonist, antagonist; drug target)
DIFENOXIN: OPRM1 (agonist, antagonist; drug target)
DADLE: OPRM1 (agonist, inhibitor; biochemical pActivity 8.7; cellular pActivity 5.89); OPRK1 (biochemical pActivity 6.2); OPRD1 (biochemical pActivity 8.05)
DEZOCINE: OPRM1 (agonist, partial agonist; biochemical pActivity 7.7; drug target); OPRK1 (antagonist; drug target)
